Organism: Homo sapiens
Source: Harmonizome dataset PFOCR Pathway Figure Associations 2024
Set type: pathway
Association: protein-pathway associations extracted from figures in published literature
Measurement: association by literature curation

Genes (32):
AHR, BAX, BCL2, CCND1, COL4A3, CRK, EDN1, EP300, ESR1, FOXD1, GCNT1, GRB2, HMGCR, INSIG2, KLF15, KRAS, NCOA3, PHIP, PIGR, PIK3CA, PLCB4, PTEN, PTPRA, RAB10, RHOJ,
SESN2, SNAP23, SNAP25, UPRT, USP15, VAMP2, VEGFA

Gene set: PMC10555542__F4
Glimepiride Compared to Liraglutide Increases Plasma Levels of miR-206, miR-182-5p, and miR-766-3p in Type 2 Diabetes Mellitus: A Randomized Controlled Trial (Pathway Figure Optical Character Recognition, )
Study: PMC10555542
Link: https://pfocr.wikipathways.org/figures/PMC10555542__F4.html
